Organism: Saccharomyces cerevisiae
Source: YeastEnrichr library GO Biological Process 2018
Set type: genes annotated to a Gene Ontology biological process

Genes (12):
- MIG2 (Mig2p)
- SNF8 (ESCRT-II subunit protein SNF8)
- VPS25 (ESCRT-II subunit protein VPS25)
- VPS36 (ESCRT-II subunit protein VPS36)
- SPT6 (chromatin-remodeling histone chaperone SPT6)
- NRG1 (transcriptional regulator NRG1)
- TUP1 (chromatin-silencing transcriptional regulator TUP1)
- GCR1 (transcription regulator GCR1)
- NRG2 (Nrg2p)
- MIG1 (transcription factor MIG1)
- ERT1 (Ert1p)
- RDS2 (gluconeogenesis transcription factor RDS2)

Gene list: carbon catabolite repression of transcription from RNA polymerase II promoter (GO:0000437)
